Cell type: Endothelial cell, White matter
Species: Homo sapiens
Database: CellMarker 2.0
Cell Ontology: CL:0000115
Papers: Altered human oligodendrocyte heterogeneity in multiple sclerosis. Nature 2019 (PMID 30747918)
Tissue: White matter
Condition: normal

Marker genes (2):
- ICAM2 (intercellular adhesion molecule 2): experiment (PMID 30747918)
- CLDN5 (claudin 5): experiment (PMID 30747918)
